negative regulation of lymphocyte mediated immunity
Homo sapiens, Harmonizome dataset GO Biological Process Annotations

Any process that stops, prevents, or reduces the frequency, rate, or extent of lymphocyte mediated immunity. (Gene Ontology, GO_0002707)

Link: http://amigo.geneontology.org/amigo/term/GO:0002707
Set type: biological process
Association: gene-biological process associations from curated gene annotations
Measurement: association by literature curation

Genes (24):
- IL20RB (interleukin 20 receptor subunit beta)
- XCL1 (X-C motif chemokine ligand 1)
- BCL6 (BCL6 transcription repressor)
- MICA (MHC class I polypeptide-related sequence A)
- HLA-E (major histocompatibility complex, class I, E)
- PTPRC (protein tyrosine phosphatase receptor type C)
- THOC1 (THO complex subunit 1)
- NDFIP1 (Nedd4 family interacting protein 1)
- VSIR (V-set immunoregulatory receptor)
- IFNB1 (interferon beta 1)
- FOXJ1 (forkhead box J1)
- CR1 (complement C3b/C4b receptor 1 (Knops blood group))
- LILRB1 (leukocyte immunoglobulin like receptor B1)
- C4BPA (complement component 4 binding protein alpha)
- SERPINB9 (serpin family B member 9)
- PTPN6 (protein tyrosine phosphatase non-receptor type 6)
- C4BPB (complement component 4 binding protein beta)
- PPP3CB (protein phosphatase 3 catalytic subunit beta)
- NOD2 (nucleotide binding oligomerization domain containing 2)
- ARRB2 (arrestin beta 2)
- FOXP3 (forkhead box P3)
- SERPINB4 (serpin family B member 4)
- IFNA2 (interferon alpha 2)
- IL7R (interleukin 7 receptor)
